Organism: Danio rerio
Source: ZFIN single-gene phenotypes, by affected structure or process
Aspect: biological process

Genes whose perturbation gives this phenotype (3):
- akt2 (AKT serine/threonine kinase 2): (process quality) akt2<ihb505/ihb505> ZDB-PUB-170131-5; (process quality) akt2<ihb504/ihb504> ZDB-PUB-170131-5
- rpz (rapunzel): (disrupted) rpz<c14/c14> ZDB-PUB-090731-4
- smyd2a (SET and MYND domain containing 2a): (delayed) AB + MO4-smyd2a ZDB-PUB-130805-22

Further genes annotated to more specific terms (1):
col22a1

Phenotype: caudal fin development
The process whose specific outcome is the progression of the caudal fin over time, from its formation to the mature structure.
Identifier: GO:0033336
Parent terms: is a medial fin development
Child terms with annotated genes: caudal fin morphogenesis (2)
